# GO0031985 golgi cisterna

Organism: Mus musculus
Source: miEAA, miRWalk GO mature

microRNAs (4):
- mmu-miR-149-5p
- mmu-miR-19b-3p
- mmu-miR-362-5p
- mmu-miR-9-5p
